Set: MP:0002857 cochlear ganglion degeneration
Species: Mus musculus
Database: Enrichr library MGI Mammalian Phenotype 2017
Set type: genes associated with a phenotype

Genes (53):
- Ndp (Norrie disease (pseudoglioma) (human))
- S1pr2 (sphingosine-1-phosphate receptor 2)
- Rgn (regucalcin)
- Cacna1d (calcium channel, voltage-dependent, L type, alpha 1D subunit)
- Arsa (arylsulfatase A)
- Casp3 (caspase 3)
- Espn (espin)
- Kcnj10 (potassium inwardly-rectifying channel, subfamily J, member 10)
- Myo6 (myosin VI)
- Myo15a (myosin XVA)
- Usp53 (ubiquitin specific peptidase 53)
- Atp8a2 (ATPase, aminophospholipid transporter-like, class I, type 8A, member 2)
- Gabrb3 (GABRB3, gamma-aminobutyric acid type A receptor subunit beta 3)
- Clic5 (chloride intracellular channel 5)
- Igf1 (insulin-like growth factor 1)
- Slc12a6 (solute carrier family 12, member 6)
- Myo7a (myosin VIIA)
- Apoe (apolipoprotein E)
- Slc9a1 (solute carrier family 9 (sodium/hydrogen exchanger), member 1)
- Gabra5 (gamma-aminobutyric acid type A receptor subunit alpha 5)
- Slc12a7 (solute carrier family 12, member 7)
- Gpx1 (glutathione peroxidase 1)
- Gfi1 (growth factor independent 1 transcription repressor)
- Synj2 (synaptojanin 2)
- Mcoln3 (mucolipin 3)
- Idua (iduronidase, alpha-L)
- Marveld2 (MARVEL (membrane-associating) domain containing 2)
- Adgrv1 (adhesion G protein-coupled receptor V1)
- Cdh23 (cadherin related 23 (otocadherin))
- Fbxo2 (F-box protein 2)
- Atp2b2 (ATPase, Ca++ transporting, plasma membrane 2)
- Eya1 (EYA transcriptional coactivator and phosphatase 1)
- Tmc1 (transmembrane channel-like gene family 1)
- Kcnq1 (potassium voltage-gated channel, subfamily Q, member 1)
- Ap3d1 (adaptor-related protein complex 3, delta 1 subunit)
- Nfkb1 (nuclear factor of kappa light polypeptide gene enhancer in B cells 1, p105)
- KCNE1B
- Elmod1 (ELMO/CED-12 domain containing 1)
- Slc26a5 (solute carrier family 26, member 5)
- Slc17a8 (solute carrier family 17 (sodium-dependent inorganic phosphate cotransporter), member 8)
- Gabrb2 (gamma-aminobutyric acid type A receptor subunit beta 2)
- Ush1c (USH1 protein network component harmonin)
- Srrm4 (serine/arginine repetitive matrix 4)
- Phex (phosphate regulating endopeptidase homolog, X-linked)
- Ngfr (nerve growth factor receptor (TNFR superfamily, member 16))
- Tmprss3 (transmembrane protease, serine 3)
- Scarb2 (scavenger receptor class B, member 2)
- Sod1 (superoxide dismutase 1, soluble)
- Polg (polymerase (DNA directed), gamma)
- Pou4f3 (POU domain, class 4, transcription factor 3)
- Grxcr1 (glutaredoxin, cysteine rich 1)
- Pcdh15 (protocadherin 15)
- Tub (TUB bipartite transcription factor)
